GO term: CD8-positive, alpha-beta T cell activation
Species: Homo sapiens
Database: Gene Ontology annotations
Description: The change in morphology and behavior of a CD8-positive, alpha-beta T cell resulting from exposure to a mitogen, cytokine, chemokine, cellular ligand, or an antigen for which it is specific.
Identifier: GO:0036037
Parent terms: is a alpha-beta T cell activation
Child terms with annotated genes: CD8-positive, alpha-beta T cell differentiation (17)
Aspect: biological process
Evidence codes: IDA direct assay

Genes annotated directly (3):
- CLEC4A (C-type lectin domain family 4 member A): involved in, IDA PMID:20530286
- HLA-A (major histocompatibility complex, class I, A): involved in, IDA PMID:12138174; IDA PMID:1402688; IDA PMID:17189421; IDA PMID:20364150; 3 more
- HLA-E (major histocompatibility complex, class I, E): involved in, IDA PMID:25631937

Further genes annotated to more specific terms (17):
PSMB4 PSMA5 PSMA4 TNFSF8 PSMB11 PSMA2 PSMB2 PSMB9 PSMA3 PSMA6 EOMES PSMB3 TOX PSMA1 PSMA7 PSMB1 PSMB10
